Organism: Bos taurus
Source: Gene Ontology annotations
Aspect: biological process
Evidence codes: IEA electronic annotation

Genes annotated directly (1):
- KLF4 (KLF transcription factor 4): involved in, IEA

GO term: negative regulation of chemokine (C-X-C motif) ligand 2 production
Any process that stops, prevents or reduces the frequency, rate or extent of chemokine (C-X-C motif) ligand 2 production.
Identifier: GO:2000342
Synonyms: negative regulation of CXCL2 production; negative regulation of MIP-2 production; negative regulation of MIP2 production; negative regulation of SCYB2 production
Parent terms: is a negative regulation of chemokine production; is a regulation of chemokine (C-X-C motif) ligand 2 production
Regulates: negatively regulates chemokine (C-X-C motif) ligand 2 production
